microRNA set: Ednrb
Species: Mus musculus
Database: miEAA, miRTarBase mature

microRNAs (4):
mmu-miR-362-5p, mmu-miR-15a-5p, mmu-miR-181a-5p, mmu-miR-301b-3p
